STK19 (winged helix repair factor 1)
Homo sapiens, KEA3, Cheng.PPI library

Content: binding partners compiled by Cheng and colleagues

Interacting proteins (7):
ETV6, POLE, POLR2G, PRAME, SF3B4, SLC29A1, SP3
